# 1-phosphatidylinositol binding

Organism: Canis lupus familiaris
Source: Gene Ontology annotations
Aspect: molecular function
Evidence codes: IBA biological aspect of ancestor; IEA electronic annotation

Binding to a phosphatidylinositol, a glycophospholipid with its sn-glycerol 3-phosphate residue is esterified to the 1-hydroxyl group of 1D-myo-inositol.

Genes annotated directly (1):
- SNAP91 (synaptosome associated protein 91): enables, IEA; IBA

Genes annotated directly: enables, IEA (7):
- ZFYVE9 (zinc finger FYVE-type containing 9)
- WDFY3 (WD repeat and FYVE domain containing 3)
- ZFYVE16 (zinc finger FYVE-type containing 16)
- PICALM (phosphatidylinositol binding clathrin assembly protein)
- EEA1 (early endosome antigen 1)
- ZFYVE1 (zinc finger FYVE-type containing 1)
- SNX9 (sorting nexin 9)

Identifier: GO:0005545
Parent terms: is a phospholipid binding
